Organism: Bos taurus
Source: Gene Ontology annotations
Aspect: molecular function
Evidence codes: IEA electronic annotation

Genes annotated directly (2):
- CACNA1A (calcium voltage-gated channel subunit alpha1 A): enables, IEA
- TSPOAP1 (TSPO associated protein 1): enables, IEA

GO term: voltage-gated calcium channel activity involved in regulation of presynaptic cytosolic calcium levels
Regulation of presynaptic cytosolic calcium ion concentrations via the action of voltage-gated calcium ion channels.
Identifier: GO:0099626
Synonyms: voltage-gated calcium channel activity involved in regulation of presynaptic cytosolic calcium levels
Parent terms: is a voltage-gated calcium channel activity involved in regulation of cytosolic calcium levels
